MAP3K5 (mitogen-activated protein kinase kinase kinase 5)
Homo sapiens, KEA3, PhosD.All library

Content: substrates predicted by PhosD

Predicted substrates (131):
ACVR2A, AKT1, AKT2, AKT3, ALK, APBB1, ARHGAP9, ATF2, ATF7, ATM, BMPR2, BUB1B, CAMKK2, CSNK2A1, CSNK2A2, CTNNB1, CUL7, DAB2, DAB2IP, DAPK3, DAXX, DNAJC21, DYRK1A, DYRK1B, EEA1,
EEF2K, EGFR, EIF2AK2, ERN1, ETS1, GRK5, HIPK1, HIPK2, IGF1R, IKBKB, ILK, IRAK1, IRS1, JAK2, KPNA4, LIMK1, LRRK2, MAP2K1, MAP2K3, MAP2K4, MAP2K6, MAP2K7, MAP3K1, MAP3K10, MAP3K11,
MAP3K14, MAP3K2, MAP3K20, MAP3K3, MAP3K4, MAP3K5, MAP3K6, MAP3K7, MAP3K8, MAP4K2, MAPK1, MAPK10, MAPK11, MAPK12, MAPK14, MAPK3, MAPK8, MAPK8IP1, MAPK8IP2, MAPK9, MAPKAPK2, MAPKAPK3, MAPKAPK5, MAZ, MELK,
MKNK1, MKNK2, MTOR, NOC3L, PAK6, PDPK1, PHC2, PKMYT1, PKN1, PKN2, PLAGL1, PRKAA2, PRKACA, PRKCB, PRKCD, PRKCE, PRKCI, PRKCQ, PRKCZ, PRKD1, PRKDC, PTK2B, RAF1, RBSN, RET,
RIPK1, RPS6KA1, RPS6KA3, RPS6KA4, RPS6KA5, RPS6KB1, RPS6KB2, RPTOR, SBF1, SGK1, SGK2, SGK3, SHC1, SP1, SPTBN1, SRC, SRPK1, STK39, TFCP2, TGFBR1, TGFBR2, TP63, TP73, TRIB1, USP9X,
VRK2, XPO7, ZNF133, ZNF142, ZNF219, ZNF622
